Transcription factor: GLI1 (GLI family zinc finger 1)
Species: Homo sapiens
Database: ChEA3 tissue library, innate immunity
Content: genes co-expressed with the factor in samples of this tissue

Co-expressed genes (300):
C20orf204, RHOQP1, RPL31P52, TAS1R3, RP11-49K24.5, TAS2R43, RP11-263C24.3, HOXA4, RP11-777F6.3, RP11-361M10.3, DQX1, OCLM, HLA-Z, DUX4L16, EVX1, POM121L6P, NDUFB4P8, C6orf58, ZNF29P, RP11-106D4.3, RP11-562A8.1, OR52M1, AC016694.2, ZNF705B, AC010086.1,
RP11-526K21.2, OR4K17, OR2X1P, OR1S1, OR5D14, MTCO2P3, CTD-2195M18.2, HMGN2P30, RP11-70K10.2, RP5-892G5.2, CTD-3233P19.7, RPS27P22, AC009945.4, RP11-760D2.12, NDUFA5P3, SLC25A15P3, HPR, RP11-775L16.1, RP11-322D14.1, CYMP, RNF138P1, NACAP7, IGHV3-11, TRAV18, AC006946.12,
KRT8P3, AC141272.1, RP11-403I13.10, AC008746.5, CLK3P2, FMR1NB, GTF2IP6, RP11-430H12.2, TMEM256P2, KRTAP5-4, POM121L14P, DMBT1, AC019181.3, CIMIP2C, HMGB1P45, ZDHHC20P4, CIAPIN1P, POU5F1P4, FDPSP6, RP11-792A8.3, RP11-723O4.3, RP11-157F20.1, RP11-883G10.1, CHRNG, RP11-280O24.3,
GTF2IP2, AC068134.10, RP11-344P13.3, IGLV1-47, RPL35AP21, LRRC14B, CAPN13, RPSAP43, RP11-173E2.1, PRDM9, FOXS1, ATP8A2P3, CTA-351J1.1, OFD1P17, NFE2L3P1, RP11-532F6.2, RP11-23J18.1, COQ10A, SERPINA2, FRMD8P1, DUX4L46, ZNF689, AC093838.4, KRT72, ALOX12P2,
FDPSP3, SLC7A6OS, TMEM14EP, RP11-486M3.3, ATP2C2, PPIAP20, TM4SF18, ASLP1, WDR87, CRACR2B, CPNE5, RP11-544A12.5, ATG9B, PKHD1, SMARCE1P5, CTD-2062A1.2, FAM185BP, CT476828.21, CT476828.5, SETP3, ZNF586, RP11-134K13.2, ANKRD34A, HMGB3P20, ZNF658B,
CHST14, PLSCR2, IGKV3-15, PDC, KCTD11, RP11-364L4.1, HM190170.1, EFCAB8, RP4-809F4.1, CUZD1, OXSM, USPL1, MYOT, LONP2, LA16C-17H1.3, C10orf71, TNFRSF13B, IGHJ3, C19orf44, ZKSCAN4, DDX53, NSL1, IGHV4-31, TMC1, RPS15AP10,
RIMBP2, RPL24P7, CLRN1, ZIK1, PCGF6, RPL3P8, YARS2, WDR89, IGHV3-23, RP11-156P1.2, POM121L7P, KCNJ10, ZKSCAN3, FCRL2, GPHRB, RPSAP5, RPL21P7, TUBGCP6, ITGB7, IGHV3-48, ZNF461, SFMBT1, RP4-612C19.2, CDC40, MTM1,
ENAM, UBA52P8, UBTFL8, CC2D2B, LRRC56, RP11-5P18.1, RECQL5, SPACDR, SLC7A6, TOP3B, ZNF571, RP11-435P24.2, RNF113A, RBM22P4, PGAM1P5, AC139085.2, TANGO6, PIF1, KRT73, GRAPL, CCNYL2, GAPT, RPL7AP8, RP11-678L1.1, IGHJ5,
POLR1B, RP11-113D6.10, LGALS14, UBE3D, RESF1, CNEP1R1, NUDT16L2P, CTC-457E21.5, HMGN1P10, RP11-130L8.3, SLC36A3, RP11-763B22.3, CD19, ANAPC5, RAET1K, IGHV1OR15-1, RP11-294C11.4, RP11-546B8.5, PTPRCAP, RP11-293I14.2, RP11-234N17.1, RP11-244E17.1, AC012513.4, IGLJ3, ASS1P1,
PAX4, SLC25A15, ZBTB26, GOLGA8IP, RP11-10L12.2, RP11-564A8.4, MPV17L2, RPL23AP55, ASXL1, PMS2P9, PNPLA5, RP1-140J1.4, ZNF816-ZNF321P, PTCD2, RP11-20O24.1, ACSM6, RP11-1415C14.3, ZNF296, RP11-64C12.3, ANKRD20A2P, LRBA, CDHR2, FARP2, PPIAP29, TMEM156,
CDK4P1, NPAS1, DYDC2, CCDC74BP1, NAALADL1, NT5DC3, DIDO1, ZNF304, RGS5, AP4B1, PPT2, ARHGEF1, GGA2, FAM238A, RP11-700F16.2, ZNF324B, ZNF266, KBTBD3, KCNT1, CHEK2, A1CF, RP11-99A14.1, HHEX, TMEM86B, ZNF18,
DUX4L19, LINC00680, TRABD, HNF4G, POLR1G, RP11-124L9.1, AC007325.1, ZNF669, AC016582.2, CNST, ZNF860, IKZF1, CTD-2651B20.4, MITD1, ZNF407, AC090958.1, MMP20, AC009245.3, POTEH, CCDC69, GPR135, CCNF, RP1-278E11.3, KLHL33, SIGLEC6
